Pathway: BIOCARTA_CXCR4_PATHWAY
Species: Homo sapiens
Database: MSigDB C2, Enrichment Map gene sets

Genes (17):
CRK, CXCL12, CXCR4, HRAS, MAP2K1, MAPK1, MAPK3, NFKB1, PIK3C2G, PIK3CA, PIK3R1, PLCG1, PRKCA, PRKCB, PTK2B, RAF1, RELA
